neuron fate determination
Danio rerio, FishEnrichr library Phenotype GeneRIF Predicted zscore

Set type: genes predicted for the term from their co-expression with genes already linked to it

Genes (82):
- akt2 (AKT serine/threonine kinase 2)
- anxa3a (annexin A3a)
- ascl1a (achaete-scute family bHLH transcription factor 1a)
- bhlhe22 (basic helix-loop-helix family, member e22)
- cav1 (caveolin 1)
- cav3 (caveolin 3)
- cdc14aa (cell division cycle 14Aa)
- cep290 (centrosomal protein 290)
- col18a1a (collagen type XVIII alpha 1 chain a)
- col4a5 (collagen type IV alpha 5 chain)
- col4a6 (collagen, type IV, alpha 6)
- crb1 (crumbs cell polarity complex component 1)
- dbx1b (developing brain homeobox 1b)
- dla (deltaA)
- dusp6 (dual specificity phosphatase 6)
- elovl4b (ELOVL fatty acid elongase 4b)
- enc3 (ectodermal-neural cortex 3)
- ewsr1a (EWS RNA binding protein 1a)
- fezf2 (FEZ family zinc finger 2)
- foxo4 (forkhead box O4)
- fus (FUS DNA/RNA binding protein)
- gatd3l (glutamine amidotransferase class 1 domain containing 3, like)
- gbx2 (gastrulation brain homeobox 2)
- gjd2b (gap junction protein delta 2b)
- gnb5b (G protein subunit beta 5b)
- grifin (galectin-related inter-fiber protein)
- guca1ab.1 (guanylate cyclase activator 1Ab.1)
- hmx1 (H6 family homeobox 1)
- hs3st3l (heparan sulfate (glucosamine) 3-O-sulfotransferase 3-like)
- inaa (internexin neuronal intermediate filament protein, alpha a)
- inab (internexin neuronal intermediate filament protein, alpha b)
- irx4a (iroquois homeobox 4a)
- isl1a (ISL LIM homeobox 1a)
- isl2a (ISL LIM homeobox 2a)
- jam3b (junctional adhesion molecule 3b)
- lum (lumican)
- mdka (midkine a)
- meis1b (Meis homeobox 1 b)
- myb (MYB proto-oncogene, transcription factor)
- mylpfa (myosin light chain, phosphorylatable, fast skeletal muscle a)
- myo18aa (myosin XVIIIAa)
- naca (nascent polypeptide associated complex subunit alpha)
- ndrg1b (N-myc downstream regulated 1b)
- neurog1 (neurogenin 1)
- nme2a (NME/NM23 nucleoside diphosphate kinase 2a)
- nr2e1 (nuclear receptor subfamily 2, group E, member 1)
- nr2e3 (nuclear receptor subfamily 2, group E, member 3)
- nr2f1a (nuclear receptor subfamily 2, group F, member 1a)
- nr2f2 (nuclear receptor subfamily 2, group F, member 2)
- nrl (neural retina leucine zipper)
- opn1sw2 (opsin 1 (cone pigments), short-wave-sensitive 2)
- opn4.1 (opsin 4.1)
- otpb (orthopedia homeobox b)
- pax6a (paired box 6a)
- pax6b (paired box 6b)
- pou3f2b (POU class 3 homeobox 2b)
- prdm12b (PR domain containing 12b)
- prnpa (prion protein a (Kanno blood group))
- rbp3 (retinol binding protein 3)
- rho (rhodopsin)
- rhol (rhodopsin, like)
- rpl22 (ribosomal protein L22)
- rpl22l1 (ribosomal protein L22-like 1)
- rpl3 (ribosomal protein L3)
- rpl36 (ribosomal protein L36)
- rpl5a (ribosomal protein L5a)
- shox (shox homeobox)
- six3b (SIX homeobox 3b)
- six6b (SIX homeobox 6b)
- six7 (SIX homeobox 7)
- sox4b (SRY-box transcription factor 4b)
- tbx2b (T-box transcription factor 2b)
- tcf7 (transcription factor 7)
- tfap2a (transcription factor AP-2 alpha)
- thrb (thyroid hormone receptor beta)
- tnnt3a (troponin T type 3a (skeletal, fast))
- tox (thymocyte selection-associated high mobility group box)
- unc119a1 (unc-119 lipid binding chaperone a1)
- vdac2 (voltage-dependent anion channel 2)
- vsx1 (visual system homeobox 1 homolog, chx10-like)
- vsx2 (visual system homeobox 2)
- zeb2a (zinc finger E-box binding homeobox 2a)
